Upper motor neuron abnormality (HP:0002127)
Homo sapiens, Enrichr library Human Phenotype Ontology

Set type: genes associated with a phenotype
Resource: http://www.human-phenotype-ontology.org/

Genes (9):
PNPLA6, POLR3A, MATR3, TREM2, ALS2, GBE1, SIGMAR1, TYROBP, SETX
